# transmembrane receptor protein tyrosine kinase adaptor activity

Organism: Homo sapiens
Source: Harmonizome dataset GO Molecular Function Annotations 2023
Set type: molecular function
Association: gene-molecular function associations from curated gene annotations
Measurement: association by literature curation

The binding activity of a molecule that brings together a transmembrane receptor protein tyrosine kinase and one or more other molecules, permitting them to function in a coordinated way. (Gene Ontology, GO_0005068)

Genes (14):
- SH2B3 (SH2B adaptor protein 3)
- TRAT1 (T cell receptor associated transmembrane adaptor 1)
- TRADD (TNFRSF1A associated via death domain)
- GAB4 (GRB2 associated binding protein family member 4)
- BLNK (B cell linker)
- SH2B1 (SH2B adaptor protein 1)
- FRS2 (fibroblast growth factor receptor substrate 2)
- UXT (ubiquitously expressed prefoldin like chaperone)
- SHC1 (SHC adaptor protein 1)
- SH2B2 (SH2B adaptor protein 2)
- FRS3 (fibroblast growth factor receptor substrate 3)
- PIK3R1 (phosphoinositide-3-kinase regulatory subunit 1)
- GAB2 (GRB2 associated binding protein 2)
- IRS1 (insulin receptor substrate 1)

Link: http://amigo.geneontology.org/amigo/term/GO:0005068
